# (aminooxy)acetic acid

Organism: Homo sapiens
Source: DSigDB
Evidence: ChEMBL activity

Targets (1):
- EHMT2 (euchromatic histone lysine methyltransferase 2): Potency 5972.8 nM
